Organism: Drosophila melanogaster
Source: Gene Ontology annotations
Aspect: molecular function
Evidence codes: NAS non-traceable author statement

Genes annotated directly (4):
- Grx1 (Glutaredoxin 1): enables, NAS PMID:27379771
- Grx1t (Glutaredoxin 1, testis-specific): enables, NAS PMID:27379771
- Grx3 (Glutaredoxin 3): enables, NAS PMID:36203893
- Grx5 (Glutaredoxin 5): enables, NAS PMID:36203893

GO term: protein-glutathione oxidoreductase (glutathione) activity
Catalysis of the reaction: glutathionylated protein (PSSG) + glutathione (GSH) = protein-thiol (PSH) + glutathione disulfide (GSSG). The reaction may proceed via a 'monothiol' or 'dithiol' mechanism.
Identifier: GO:0141049
Parent terms: is a disulfide oxidoreductase activity; is a oxidoreductase activity, acting on a sulfur group of donors, disulfide as acceptor; is a catalytic activity, acting on a protein
